positive regulation of protein ubiquitination
Arabidopsis thaliana, Gene Ontology annotations

Any process that activates or increases the frequency, rate or extent of the addition of ubiquitin groups to a protein.

Identifier: GO:0031398
Synonyms: up regulation of protein ubiquitination; up-regulation of protein ubiquitination; upregulation of protein ubiquitination
Parent terms: is a regulation of protein ubiquitination; is a positive regulation of protein modification by small protein conjugation or removal
Regulates: positively regulates protein ubiquitination
Child terms with annotated genes: positive regulation of protein polyubiquitination (4)
Aspect: biological process
Evidence codes: IMP mutant phenotype

Genes annotated directly (1):
- AT3G06610 (DNA-binding enhancer protein-like protein): involved in, IMP PMID:35524486

Further genes annotated to more specific terms (4):
MMZ1, MMZ2, MMZ3, UEV1D-4
